Compound: prostaglandin h2
Species: Homo sapiens
Database: DSigDB
Evidence: text mining of abstracts

Genes named with it (9):
- ALOX5 (arachidonate 5-lipoxygenase): PMID 21323313, 20497297, 20631414, 21482803, 21482803, 21687502
- PTGS1 (prostaglandin-endoperoxide synthase 1): PMID 25026711, 23637134, 20179228, 23220097, 23218602, 22412193
- PGD (phosphogluconate dehydrogenase): PMID 22791937, 23141054, 20122226, 21865441, 22647469
- COX8C (cytochrome c oxidase subunit 8C): PMID 23637134, 20179228, 22863683, 21687502, 20956003
- EVA1C (eva-1 homolog C): PMID 24900177, 21056037, 24709109, 23458683, 22791937, 23141054
- DECR1 (2,4-dienoyl-CoA reductase 1): PMID 22139184, 21169695, 21306562, 21840922, 22863683
- PTGES (prostaglandin E synthase): PMID 21323313, 20605783, 24120949, 20497297, 23218602, 23218602
- PTGES2 (prostaglandin E synthase 2): PMID 19914067, 24947207, 22573380, 19875162, 19875162, 21232167
- PTGIS (prostaglandin I2 synthase): PMID 20122226, 21832119, 21832119, 23807031, 23807031
